Organism: Homo sapiens
Source: ChEA3 tissue library, endocrine glands
Content: genes co-expressed with the factor in samples of this tissue

Co-expressed genes (300):
GPX1P1, RPL37P2, CTRL, FUT2, RP1-296G17.3, CSTL1, ATP5F1AP2, CDNF, RNF222, CHIAP2, ACTR3B, LCTL, RP11-613M10.9, RP11-815N9.2, RP11-378G13.2, RP11-208P4.1, LGALS9C, RP1-217P22.2, CHRDL2, AC092610.12, RP11-669B18.1, DACH2, AC011530.4, PARVB, RBMXP2,
AC011380.8, CPLX4, HNRNPUP1, RP11-531F16.3, OR1N2, RP11-104C4.6, RP11-428O23.1, RPS11P1, SUMO2P3, ACP7, CH17-8C20.4, RP11-87C12.2, SPAG11B, RP11-718B12.1, RP11-157L3.11, CRTAM, RNF208, RP11-58K22.2, GLYAT, MATK, BGLAP, CTD-2331H12.8, RP11-597D13.7, TIMD4, CCDC74BP1,
TBCB, SPATA2P1, GIPR, OR51E2, DNAJC17, NCOA5, TRIM31, AC004158.1, RP11-216N14.7, CCDC137, CATSPERG, SFR1, EXD1, BRDT, MASP2, DTNBP1, PTPN5, PCDH11Y, NPM1P27, AC009299.4, C11orf24, CTD-2290C23.1, GPX1P2, RNFT1, SEM1,
C8orf82, CTD-2568A17.1, SCTR, BRMS1, DCDC1, NICN1, CHCHD2P9, RPSAP36, PITPNB, LIMD2, PSME2P2, GSDMC, ABC7-42404400C24.1, PLAAT4, GLUD2, GSDMA, PECR, HEPHL1, IFI27, RPL15P2, NDP, COA6, CDC42P6, GGNBP2, DUSP23,
CLEC3A, PTPN6, PNLIPP1, NPDC1, NAP1L6P, MDP1, TIPIN, RPL5P8, TMEM256-PLSCR3, TCF21, ADCY2, RAPSN, AMER3, MED15, FAM221B, MAMSTR, NYAP2, SPAG16, MISO1, LIPT1, LGALS9, NIM1K, USP29, NDUFS2, FABP3,
RPL5P22, PACRG, GBP6, BMS1P17, CHEK1, NLRP12, TMEM35A, DPF1, NOS2, NICOL1, RP11-484L7.2, LGMNP1, PCDHB13, SPAG8, C1orf56, GPR141, TMEM150B, PABIR3, NLRP3, NIPAL2, TAF10, RP11-542C16.2, FAM86B3P, HYAL1, SEC14L5,
PSMB3, CLEC7A, FXR2, ESS2, UBAP1L, PSKH1, WDR81, SLC7A13, FBXO16, UBE2D2, PRF1, FLYWCH2, PDCD5, SPRED3, MAN2B2, APOBEC3F, ASB18, NSG1, SGK3, NOS3, NDUFV2P1, RP11-15J10.8, CGAS, RP11-108M9.5, B3GNT6,
SFXN3, BRF2, FAM110D, NGDN, NDUFB7, DHFR2, CTD-2369P2.10, TIPE1, SNRPB2, GHITM, KCNC4, RP11-343B5.1, SETD6, FDXACB1, GRAMD1A, TZMP1, RPL29P12, FBXO27, RP11-75L1.2, CYB5R5, RP11-58E21.1, FOXRED1, RAD9A, MRPL55, MYBBP1A,
KDM4D, EPPIN, RP11-190G13.4, MEAF6, PRR4, EGFL7, FRMPD1, BNIP3P1, FOXO6, ANKS4B, MALSU1, FBXO24, STRC, PTGER1, NDUFB3, C19orf44, WFDC1, NRDC, GABRG3, KLHL4, VHL, EXOSC7, SYCP3, MOB3A, RP11-288G3.3,
HSH2D, DHRS4, PRMT7, HPD, TPTE2P6, IFT56, TRAF3IP2, TUFM, ATP5MC1, DBR1, CRNKL1, TAMM41, PHLDB3, UQCRFS1P1, CTB-167G5.6, FAM153CP, UQCRC1, RP11-216M21.1, OGDH, IGDCC3, DHTKD1, LRRC74B, RP11-570L14.1, AC068522.4, TMEM52,
RP11-490G8.1, ART4, RP11-763B22.3, CWF19L1, RP11-331G2.6, PSMD9, PSME2, RIDA, FBXW10, TMEM45B, ANKRD16, CHLSN, CEACAM1, SNX6, ADH7, C12orf60, CYP4F8, ADARB1, FAAP24, UBE2L5, RP11-346I3.2, CCDC150, TCEA3, ZNF548, FRA10AC1,
GP6, FRRS1L, BLM, PADI4, TRIM73, NAP1L3, PRKN, PABPC3, SPATA31A7, USHBP1, XKR9, DZANK1, MAGEB10, AC007192.4, JAM2, RP11-288E14.2, IFI30, AC006335.11, BOLA3, CD33, SENP8, TSLIG3C, SH3BGRL3, ROCK1P1, TEDDM1

Transcription factor: ZSCAN2 (zinc finger and SCAN domain containing 2)
